microRNA set: AC058791.2
Species: Homo sapiens
Database: miEAA, NPInter mature

microRNAs (38):
hsa-miR-503-3p, hsa-miR-185-3p, hsa-miR-4306, hsa-miR-3184-3p, hsa-miR-5195-3p, hsa-miR-488-3p, hsa-miR-328-3p, hsa-miR-331-3p, hsa-miR-1249-3p, hsa-miR-369-3p, hsa-miR-106a-3p, hsa-miR-143-3p, hsa-miR-212-5p, hsa-miR-4770, hsa-miR-4644, hsa-miR-615-3p, hsa-miR-1224-3p, hsa-miR-425-5p, hsa-miR-152-3p, hsa-miR-5688, hsa-miR-132-3p, hsa-miR-149-3p, hsa-miR-135b-5p, hsa-miR-205-5p, hsa-miR-151a-3p,
hsa-miR-7-2-3p, hsa-miR-495-3p, hsa-miR-296-3p, hsa-miR-299-3p, hsa-miR-382-5p, hsa-miR-670-5p, hsa-miR-6088, hsa-miR-145-3p, hsa-miR-423-5p, hsa-miR-140-3p, hsa-miR-490-3p, hsa-miR-224-5p, hsa-miR-876-5p
